# commitment of neuronal cell to specific neuron type in forebrain

Organism: Homo sapiens
Source: Harmonizome dataset GO Biological Process Annotations
Set type: biological process
Association: gene-biological process associations from curated gene annotations
Measurement: association by literature curation

The commitment of neuronal precursor cells to become specialized types of neurons in the forebrain. (Gene Ontology, GO_0021902)

Genes (7):
- BCL11B (BCL11 transcription factor B)
- TBR1 (T-box brain transcription factor 1)
- SATB2 (SATB homeobox 2)
- FEZF2 (FEZ family zinc finger 2)
- GATA2 (GATA binding protein 2)
- PAX6 (paired box 6)
- ASCL1 (achaete-scute family bHLH transcription factor 1)

Link: http://amigo.geneontology.org/amigo/term/GO:0021902
